Organism: Homo sapiens
Source: GTRD 20.06 (part 14 of 17)
Method: at least one ChIP-seq meta-cluster of the factor in the promoter, -1000 to +100 bp from the transcription start site

Bound genes, continued:
OR8D4, OR8F1P, OR8G1, OR8G3, OR8G5, OR8H2, OR8H3, OR8I4P, OR8J2, OR8K1, OR8K3, OR8K4P, OR8Q1P, OR8T1P, OR8U1, OR8V1P, OR9A1P, OR9A4, OR9G1, OR9Q1, OR9Q2, OR9R1P, ORAI1, ORAI2, ORAI3,
ORC1, ORC2, ORC3, ORC4, ORC5, ORC6, ORM1, ORM2, ORMDL1, ORMDL1P1, ORMDL2, ORMDL3, OS9, OSBP, OSBP2, OSBPL10, OSBPL10-AS1, OSBPL11, OSBPL1A, OSBPL3, OSBPL5, OSBPL6, OSBPL7, OSBPL8, OSBPL9,
OSBPL9P1, OSBPL9P5, OSCAR, OSCP1, OSER1, OSER1-DT, OSGEP, OSGEPL1, OSGEPL1-AS1, OSGIN1, OSGIN2, OSMR, OSR1, OSR2, OST4, OSTC, OSTCP1, OSTCP2, OSTF1, OSTM1, OSTN, OTOA, OTOAP1, OTOF, OTOG,
OTOGL, OTOP1, OTOP1P1, OTOP2, OTOP3, OTOR, OTOS, OTP, OTUB1, OTUB2, OTUD1, OTUD3, OTUD4, OTUD5, OTUD6A, OTUD6B, OTUD6B-AS1, OTUD7A, OTUD7B, OTULIN, OTULIN-DT, OTULINL, OTX1, OTX2, OTX2-AS1,
OVAAL, OVCA2, OVCH1, OVGP1, OVOL1, OVOL1-AS1, OVOL2, OVOL3, OVOS2P, OXA1L, OXA1L-DT, OXCT1, OXCT2, OXCT2P1, OXGR1, OXLD1, OXNAD1, OXR1, OXSM, OXSR1, OXTR, P2RX1, P2RX2, P2RX3, P2RX4,
P2RX5, P2RX5-TAX1BP3, P2RX6, P2RX7, P2RY1, P2RY10, P2RY10BP, P2RY12, P2RY13, P2RY14, P2RY2, P2RY6, P2RY8, P3H1, P3H2, P3H2-AS1, P3H3, P3H4, P4HA1, P4HA2, P4HA2-AS1, P4HA3, P4HA3-AS1, P4HB, P4HTM,
PA2G4, PAAF1, PABIR1, PABIR2, PABIR3, PABPC1, PABPC1L, PABPC1L2B, PABPC1L2B-AS1, PABPC4, PABPC4-AS1, PABPC4L, PABPC5, PABPC5-AS1, PABPN1, PACC1, PACRG, PACRG-AS1, PACRG-AS2, PACRG-AS3, PACRGL, PACS1, PACS2, PACSIN1, PACSIN2,
PACSIN3, PADI1, PADI2, PADI3, PADI4, PAEP, PAEPP1, PAF1, PAFAH1B1, PAFAH1B2, PAFAH1B2P2, PAFAH1B3, PAFAH2, PAG1, PAGE1, PAGE2, PAGE2B, PAGE3, PAGE4, PAGE5, PAGR1, PAH, PAICS, PAICSP2, PAIP1,
PAIP2, PAIP2B, PAK1, PAK1IP1, PAK2, PAK3, PAK4, PAK5, PAK6-AS1, PALB2, PALD1, PALLD, PALM, PALM2, PALM2AKAP2, PALM2AKAP2-AS1, PALM3, PALMD, PALS1, PALS2, PAM, PAM16, PAMR1, PAN2, PAN3,
PANDAR, PANK1, PANK1-AS1, PANK2, PANK3, PANK3P1, PANK4, PANO1, PANX1, PANX2, PANX3, PAOX, PAPLN, PAPOLA, PAPOLB, PAPOLG, PAPPA, PAPPA-AS1, PAPPA2, PAPSS1, PAPSS2, PAQR3, PAQR4, PAQR5, PAQR5-DT,
PAQR6, PAQR7, PAQR8, PAQR9, PAQR9-AS1, PARAIL, PARD3, PARD3B, PARD6A, PARD6B, PARD6G, PARD6G-AS1, PARG, PARGP1, PARK7, PARK7P1, PARL, PARLP1, PARLP2, PARM1, PARN, PARP1, PARP10, PARP11, PARP12,
PARP14, PARP15, PARP16, PARP1P1, PARP2, PARP3, PARP4, PARP4P3, PARP6, PARP8, PARP9, PARPBP, PARS2, PART1, PARVA, PARVB, PARVG, PASD1, PASK, PATE1, PATE2, PATE3, PATJ, PATL1, PATL1-DT,
PATL2, PATZ1, PAWR, PAWRP1, PAX1, PAX2, PAX3, PAX4, PAX5, PAX6, PAX7, PAX8, PAX8-AS1, PAX9, PAXBP1, PAXBP1-AS1, PAXBP1P1, PAXIP1, PAXIP1-DT, PBDC1, PBK, PBLD, PBOV1, PBRM1, PBX1,
PBX1-AS1, PBX2, PBX3, PBX4, PBXIP1, PC, PCA3, PCAT18, PCAT19, PCAT2, PCAT5, PCAT7, PCBD1, PCBD2, PCBP1, PCBP1-AS1, PCBP2, PCBP2-OT1, PCBP2P4, PCBP3, PCBP4, PCCA, PCCB, PCDH1, PCDH10,
PCDH10-DT, PCDH12, PCDH15, PCDH17, PCDH18, PCDH19, PCDH20, PCDH7, PCDH8, PCDH9, PCDH9-AS1, PCDH9-AS2, PCDHA1, PCDHA10, PCDHA11, PCDHA12, PCDHA13, PCDHA14, PCDHA2, PCDHA3, PCDHA4, PCDHA5, PCDHA6, PCDHA7, PCDHA8,
PCDHAC1, PCDHAC2, PCDHB1, PCDHB1-AS1, PCDHB10, PCDHB11, PCDHB12, PCDHB13, PCDHB14, PCDHB15, PCDHB16, PCDHB17P, PCDHB18P, PCDHB2, PCDHB3, PCDHB4, PCDHB5, PCDHB6, PCDHB7, PCDHB8, PCDHB9, PCDHGA1, PCDHGA10, PCDHGA11, PCDHGA12,
PCDHGA2, PCDHGA3, PCDHGA5, PCDHGA6, PCDHGA7, PCDHGA8, PCDHGA9, PCDHGB1, PCDHGB2, PCDHGB3, PCDHGB4, PCDHGB5, PCDHGB6, PCDHGB7, PCDHGB9P, PCDHGC3, PCDHGC4, PCED1A, PCED1B, PCED1B-AS1, PCED1CP, PCF11, PCGEM1, PCGF1, PCGF2,
PCGF3, PCGF3-AS1, PCGF3-AS2, PCGF5, PCGF6, PCID2, PCIF1, PCK1, PCK2, PCLAF, PCLO, PCM1, PCMT1, PCMTD1, PCMTD2, PCNA, PCNP, PCNPP2, PCNT, PCNX1, PCNX2, PCNX3, PCNX4, PCNX4-DT, PCOLCE,
PCOLCE-AS1, PCOLCE2, PCOTH, PCP4, PCP4L1, PCSK1, PCSK1N, PCSK2, PCSK4, PCSK5, PCSK6, PCSK6-AS1, PCSK7, PCSK9, PCTP, PCYOX1, PCYOX1L, PCYT1A, PCYT1B, PCYT2, PDAP1, PDC, PDC-AS1, PDCD1, PDCD10,
PDCD11, PDCD1LG2, PDCD2, PDCD2L, PDCD2P1, PDCD4, PDCD5, PDCD6, PDCD6IP, PDCD6IP-DT, PDCD6IPP1, PDCD6IPP2, PDCD7, PDCL, PDCL2, PDCL2P2, PDCL3, PDCL3P6, PDE11A, PDE11A-AS1, PDE1A, PDE1B, PDE1C, PDE2A, PDE2A-AS1,
PDE3A, PDE3B, PDE4A, PDE4B, PDE4B-AS1, PDE4C, PDE4D, PDE4D-AS1, PDE4DIP, PDE4DIPP6, PDE5A, PDE6A, PDE6B, PDE6C, PDE6D, PDE6G, PDE7A, PDE7B, PDE7B-AS1, PDE8A, PDE8B, PDE9A, PDE9A-AS1, PDF, PDGFA,
PDGFA-DT, PDGFB, PDGFC, PDGFD, PDGFRA, PDGFRB, PDHA1, PDHA1P1, PDHA2, PDHB, PDHX, PDIA2, PDIA3, PDIA4, PDIA5, PDIA6, PDIK1L, PDILT, PDK1, PDK1P1, PDK2, PDK3, PDK4, PDLIM1, PDLIM1P2,
PDLIM1P3, PDLIM1P4, PDLIM2, PDLIM3, PDLIM4, PDLIM5, PDLIM7, PDP1, PDP2, PDPK1, PDPK2P, PDPN, PDPR, PDPR2P, PDRG1, PDS5A, PDS5B, PDSS1, PDSS2, PDX1, PDXDC1, PDXDC2P, PDXDC2P-NPIPB14P, PDXK, PDXP,
PDXP-DT, PDYN, PDYN-AS1, PDZD11, PDZD2, PDZD4, PDZD7, PDZD8, PDZD9, PDZK1, PDZK1IP1, PDZK1P1, PDZPH1P, PDZRN3, PDZRN3-AS1, PDZRN4, PEA15, PEAK1, PEAK3, PEAR1, PEBP1, PEBP4, PEBP4-AS1, PECAM1, PECR,
PEDS1, PEDS1-UBE2V1, PEF1, PEG10, PEG13, PEG3, PELATON, PELI1, PELI2, PELI3, PELO, PELO-AS1, PELP1, PELP1-DT, PEMT, PENK, PENK-AS1, PEPD, PER1, PER2, PER3, PERM1, PERP, PES1, PET100,
PET117, PEX1, PEX10, PEX11A, PEX11B, PEX11G, PEX12, PEX13, PEX14, PEX16, PEX19, PEX2, PEX26, PEX3, PEX39, PEX5, PEX5L, PEX5L-AS2, PEX6, PEX7, PF4, PFAS, PFDN1, PFDN2, PFDN4,
PFDN4P1, PFDN4P3, PFDN5, PFDN6, PFKFB1, PFKFB2, PFKFB3, PFKFB3-AS1, PFKFB4, PFKL, PFKM, PFKP, PFKP-DT, PFN1, PFN1P2, PFN2, PFN3, PFN4, PGA3, PGA5, PGAM1, PGAM1P1, PGAM1P11, PGAM1P3, PGAM1P5,
PGAM1P6, PGAM2, PGAM3P, PGAM4P2, PGAM5, PGAP1, PGAP2, PGAP3, PGAP4, PGAP6, PGBD1, PGBD2, PGBD3P1, PGBD4, PGBD5, PGC, PGCKA1, PGD, PGF, PGGHG, PGGT1B, PGK1, PGK1P2, PGLS, PGLS-DT,
PGLYRP1, PGLYRP2, PGLYRP3, PGLYRP4, PGM1, PGM2, PGM2L1, PGM3, PGM5, PGM5P2, PGP, PGPEP1, PGPEP1L, PGR, PGRMC1, PGRMC2, PGS1, PHACTR1, PHACTR2, PHACTR3, PHACTR3-AS1, PHACTR4, PHAF1, PHAX, PHB1,
PHB1P14, PHB1P9, PHB2, PHC1, PHC2, PHC3, PHETA1, PHETA2, PHEX, PHEX-AS1, PHF1, PHF10, PHF11, PHF12, PHF13, PHF14, PHF19, PHF2, PHF20, PHF20L1, PHF21A, PHF21B, PHF23, PHF24, PHF3,
PHF5A, PHF6, PHF7, PHF8, PHGDH, PHGR1, PHIP, PHKA1, PHKA2, PHKB, PHKBP1, PHKG1, PHKG2, PHLDA1, PHLDA1-AS1, PHLDA2, PHLDA3, PHLDB1, PHLDB2, PHLDB3, PHLPP1, PHLPP2, PHOSPHO1, PHOSPHO2, PHOX2A,
PHOX2B, PHOX2B-AS1, PHPT1, PHRF1, PHTF1, PHTF2, PHYH, PHYHD1, PHYHIP, PHYHIPL, PHYKPL, PI15, PI16, PI3, PI4K2A, PI4K2B, PI4KA, PI4KAP1, PI4KB, PIANP, PIAS1, PIAS2, PIAS3, PIAS4, PIBF1,
PICALM, PICART1, PICK1, PICSAR, PID1, PIDD1, PIERCE1, PIERCE2, PIEZO1, PIEZO2, PIF1, PIGA, PIGB, PIGBOS1, PIGC, PIGF, PIGG, PIGH, PIGK, PIGL, PIGM, PIGN, PIGO, PIGO-AS1, PIGP,
PIGPP4, PIGQ, PIGR, PIGS, PIGT, PIGU, PIGV, PIGW, PIGX, PIGY, PIGZ, PIH1D1, PIH1D2, PIK3AP1, PIK3C2A, PIK3C2B, PIK3C2G, PIK3C3, PIK3CA, PIK3CA-DT, PIK3CB, PIK3CD, PIK3CD-AS2, PIK3CDP1, PIK3CG,
PIK3IP1, PIK3R1, PIK3R2, PIK3R3, PIK3R4, PIK3R5, PIK3R5-DT, PIK3R6, PIKFYVE, PILRA, PILRB, PIM1, PIM2, PIM3, PIMREG, PIN1, PIN1-DT, PIN1P1, PIN4, PINK1, PINLYP, PINX1, PIP, PIP4K2A, PIP4K2B,
PIP4K2C, PIP4P1, PIP4P2, PIP5K1A, PIP5K1B, PIP5K1C, PIP5KL1, PIPOX, PIPSL, PIR, PIRAT1, PISD, PITHD1, PITPNA, PITPNA-AS1, PITPNB, PITPNC1, PITPNM1, PITPNM2, PITPNM2-AS1, PITPNM3, PITRM1, PITRM1-AS1, PITX1, PITX1-AS1,
PITX2, PITX3, PIWIL1, PIWIL2, PIWIL3, PIWIL4, PIWIL4-AS1, PJA1, PJA2, PJVK, PKD1, PKD1-AS1, PKD1L1, PKD1L1-AS1, PKD1L2, PKD1L3, PKD1P3, PKD1P4, PKD1P6, PKD1P6-NPIPP1, PKD2, PKD2L1, PKD2L2, PKDCC, PKHD1,
PKHD1-AS1, PKHD1L1, PKIA, PKIA-AS1, PKIB, PKIG, PKLR, PKM, PKMP3, PKMYT1, PKN1, PKN2, PKN2-AS1, PKN3, PKNOX1, PKNOX2, PKNOX2-AS1, PKNOX2-DT, PKP1, PKP2, PKP3, PKP4, PKP4-AS1, PLA1A, PLA2G10P1,
PLA2G12A, PLA2G12B, PLA2G15, PLA2G1B, PLA2G2A, PLA2G2F, PLA2G3, PLA2G4A, PLA2G4B, PLA2G4C, PLA2G4D, PLA2G4E, PLA2G4E-AS1, PLA2G4F, PLA2G5, PLA2G6, PLA2G7, PLA2R1, PLAA, PLAAT1, PLAAT2, PLAAT3, PLAAT4, PLAAT5, PLAC1,
PLAC8, PLAC9, PLAC9P1, PLAG1, PLAG1P1, PLAGL1, PLAGL2, PLAT, PLAU, PLAUR, PLB1, PLBD1, PLBD1-AS1, PLBD2, PLCB2, PLCB3, PLCB4, PLCD1, PLCD3, PLCD4, PLCE1, PLCE1-AS1, PLCE1-AS2, PLCG1, PLCG1-AS1,
PLCH1, PLCH1-AS1, PLCH2, PLCL1, PLCL2, PLCXD1, PLCXD2, PLCXD3, PLCZ1, PLD1, PLD2, PLD3, PLD4, PLD5, PLD6, PLEC, PLEK2, PLEKHA1, PLEKHA2, PLEKHA3, PLEKHA4, PLEKHA5, PLEKHA6, PLEKHA7, PLEKHA8,
PLEKHA8P1, PLEKHB1, PLEKHB2, PLEKHD1, PLEKHF1, PLEKHF2, PLEKHG1, PLEKHG2, PLEKHG3, PLEKHG4, PLEKHG4B, PLEKHG5, PLEKHG6, PLEKHG7, PLEKHH1, PLEKHH2, PLEKHH3, PLEKHJ1, PLEKHM1, PLEKHM1P1, PLEKHM2, PLEKHM3, PLEKHN1, PLEKHO1, PLEKHO2,
PLEKHS1, PLET1, PLG, PLGLB1, PLGLB2, PLGRKT, PLIN1, PLIN2, PLIN3, PLIN4, PLIN5, PLK1, PLK2, PLK3, PLK4, PLK5, PLLP, PLN, PLOD1, PLOD2, PLOD3, PLP1, PLP2, PLPBP, PLPP1,
PLPP2, PLPP3, PLPP4, PLPP5, PLPP6, PLPP7, PLPPR1, PLPPR2, PLPPR3, PLPPR4, PLPPR5, PLPPR5-AS1, PLRG1, PLS1, PLS3, PLS3-AS1, PLSCR1, PLSCR2, PLSCR3, PLSCR4, PLSCR4P1, PLSCR5, PLSCR5-AS1, PLTP, PLVAP,
PLXDC1, PLXDC2, PLXNA1, PLXNA2, PLXNA3, PLXNA4, PLXNA4-AS2, PLXNB1, PLXNB2, PLXNB3, PLXNC1, PLXNC1-AS1, PLXND1, PM20D1, PM20D2, PMAIP1, PMCH, PMCHL1, PMEL, PMEPA1, PMF1, PMF1-BGLAP, PMFBP1, PML, PMM1,
PMP2, PMP22, PMPCA, PMPCB, PMS1, PMS2, PMS2CL, PMS2P3, PMS2P4, PMVK, PNCK, PNISR, PNKD, PNKP, PNLDC1, PNLIPRP1, PNLIPRP2, PNLIPRP3, PNMA1, PNMA2, PNMA5, PNMA6E, PNMA8A, PNMA8B, PNMA8C,
PNMT, PNN, PNN-AS1, PNO1, PNOC, PNP, PNPLA1, PNPLA2, PNPLA3, PNPLA4, PNPLA5, PNPLA6, PNPLA7, PNPLA8, PNPO, PNPT1, PNRC1, PNRC1-DT, PNRC2, POC1A, POC1B-GALNT4, POC5, PODN, PODNL1, PODXL,
PODXL2, POF1B, POFUT1, POFUT2, POFUT3, POFUT4, POGK, POGLUT1, POGLUT2, POGLUT3, POGZ, POLA1, POLA2, POLB, POLD1, POLD2, POLD3, POLD4, POLDIP2, POLDIP3, POLE, POLE2, POLE3, POLE4, POLE4P1,
POLG, POLG-DT, POLG2, POLH, POLI, POLK, POLL, POLM, POLN, POLQ, POLR1A, POLR1B, POLR1C, POLR1E, POLR1F, POLR1G, POLR1H, POLR1HASP, POLR2B, POLR2C, POLR2D, POLR2E, POLR2F, POLR2F-AS1, POLR2G,
POLR2H, POLR2I, POLR2J, POLR2J3-UPK3BL2, POLR2J4, POLR2K, POLR2L, POLR2LP1, POLR2M, POLR3A, POLR3B, POLR3C, POLR3D, POLR3DP1, POLR3E, POLR3F, POLR3G, POLR3GL, POLR3H, POLR3K, POLRMT, POLRMTP1, POM121, POM121C, POM121L12,
POM121L13P, POM121L2, POMC, POMGNT1, POMGNT2, POMK, POMP, POMT1, POMT2, POMZP3, PON1, PON2, PON3, POP1, POP4, POP5, POP7, POPDC1, POPDC1-AS1, POPDC2, POPDC3, POR, PORCN, PORCN-DT, POSTN,
POT1, POTEA, POTEC, POTEF, POTEG, POTEH, POU1F1, POU2AF1, POU2AF2, POU2AF3, POU2F1, POU2F2, POU2F3, POU2F3-AS1, POU3F1, POU3F2, POU3F3, POU3F4, POU4F1, POU4F3, POU5F1, POU5F1P4, POU6F1, POU6F2, POU6F2-AS1,
PP2D1, PPA1, PPA2, PPAN, PPAN-P2RY11, PPARA, PPARD, PPARG, PPARGC1A, PPARGC1B, PPAT, PPATP1, PPBPP1, PPBPP2, PPCDC, PPCS, PPDPF, PPDPFL, PPEF1, PPEF1-AS1, PPEF2, PPFIA1, PPFIA1P1, PPFIA2, PPFIA2-AS1,
PPFIA2-AS2, PPFIA3, PPFIA4, PPFIBP1, PPFIBP2, PPHLN1, PPIA, PPIAP10, PPIAP17, PPIAP30, PPIAP36, PPIAP37, PPIAP41, PPIAP44, PPIAP46, PPIAP51, PPIAP63, PPIAP67, PPIAP68, PPIAP75, PPIAP83, PPIAP86, PPIAP88, PPIAP90, PPIAP93,
PPIB, PPIC, PPID, PPIE, PPIEL, PPIF, PPIG, PPIH, PPIL1, PPIL2, PPIL3, PPIL4, PPIL6, PPIP5K2, PPL, PPM1A, PPM1AP1, PPM1B, PPM1D, PPM1E, PPM1F, PPM1G, PPM1H, PPM1J, PPM1K,
PPM1K-DT, PPM1L, PPM1M, PPM1N, PPME1, PPOX, PPP1CA, PPP1CB, PPP1CC, PPP1R10, PPP1R10P1, PPP1R11, PPP1R12A, PPP1R12A-AS1, PPP1R12B, PPP1R12C, PPP1R13B, PPP1R13B-DT, PPP1R13L, PPP1R14A, PPP1R14B, PPP1R14B-AS1, PPP1R14C, PPP1R14D, PPP1R15A,
PPP1R15B, PPP1R16A, PPP1R16B, PPP1R17, PPP1R18, PPP1R1A, PPP1R1AP1, PPP1R1B, PPP1R1C, PPP1R2, PPP1R21, PPP1R26, PPP1R26-AS1, PPP1R26P1, PPP1R27, PPP1R2B, PPP1R2C, PPP1R35, PPP1R35-AS1, PPP1R36, PPP1R37, PPP1R3A, PPP1R3B, PPP1R3C, PPP1R3D,
PPP1R3E, PPP1R3F, PPP1R3G, PPP1R42, PPP1R7, PPP1R8, PPP1R8P1, PPP1R9A, PPP1R9B, PPP2CA, PPP2CB, PPP2R1A, PPP2R1B, PPP2R2A, PPP2R2B, PPP2R2B-IT1, PPP2R2C, PPP2R2D, PPP2R3A, PPP2R3B, PPP2R3C, PPP2R5A, PPP2R5B, PPP2R5C, PPP2R5CP,
PPP2R5D, PPP2R5E, PPP3CA, PPP3CA-DT, PPP3CB, PPP3CB-AS1, PPP3CC, PPP3R1, PPP3R2, PPP4C, PPP4R1, PPP4R2, PPP4R2P3, PPP4R3A, PPP4R3B, PPP4R3B-DT, PPP4R3C, PPP4R4, PPP5C, PPP5D1P, PPP6C, PPP6R1, PPP6R2, PPP6R3, PPRC1,
PPT1, PPT2, PPT2-EGFL8, PPTC7, PPWD1, PPY, PQBP1, PRAC1, PRAC2, PRADC1, PRADX, PRAF2, PRAG1, PRAM1, PRAME, PRAME-AS, PRAMEF1, PRAMEF12, PRAMEF18, PRAMEF19, PRAMEF20, PRAMEF25, PRAMEF31P, PRANCR, PRAP1,
PRB2, PRB3, PRC1, PRC1-AS1, PRCC, PRCD, PRCP, PRDM1, PRDM10, PRDM10-DT, PRDM11, PRDM12, PRDM14, PRDM15, PRDM16, PRDM16-DT, PRDM2, PRDM4, PRDM4-AS1, PRDM5, PRDM6, PRDM6-AS1, PRDM7, PRDM8, PRDM8-AS1,
PRDM9, PRDX1, PRDX2, PRDX3, PRDX3P3, PRDX4, PRDX5, PRDX5P1, PRDX6, PRDX6-AS1, PREB, PRECSIT, PRELID1, PRELID1P1, PRELID1P7, PRELID2, PRELID3A, PRELID3B, PRELID3BP2, PRELID3BP5, PRELID3BP8, PRELP, PREP, PREP-AS1, PREPL,
PREX1, PREX2, PRF1, PRG2, PRG3, PRG4, PRH1, PRH1-PRR4, PRH2, PRICKLE1, PRICKLE2, PRICKLE2-AS1, PRICKLE2-AS3, PRICKLE2-DT, PRICKLE3, PRICKLE4, PRIM1, PRIM2, PRIMA1, PRIMPOL, PRKAA1, PRKAA2, PRKAB1, PRKAB1-AS1, PRKAB2,
PRKACA, PRKACB, PRKAG1, PRKAG2, PRKAG2-AS2, PRKAG3, PRKAR1A, PRKAR1B, PRKAR1B-AS2, PRKAR2A, PRKAR2A-AS1, PRKAR2B, PRKCA, PRKCB, PRKCD, PRKCE, PRKCG, PRKCH, PRKCH-AS1, PRKCH-AS2, PRKCI, PRKCQ, PRKCQ-AS1, PRKCSH, PRKCZ,
PRKCZ-AS1, PRKCZ-DT, PRKD1, PRKD2, PRKD3, PRKD3-DT, PRKDC, PRKG1, PRKG1-AS1, PRKG2, PRKG2-AS1, PRKN, PRKRA, PRKRIP1, PRKX, PRKY, PRL, PRLH, PRLHR, PRLR, PRM1, PRM2, PRM3, PRMT1, PRMT2,
PRMT2IP, PRMT3, PRMT5, PRMT5-DT, PRMT6, PRMT7, PRMT8, PRMT9, PRNCR1, PRND, PRNP, PRNT, PRO1804, PROB1, PROC, PROCA1, PROCR, PRODH2, PRODHLP, PROK1, PROK2, PROKR1, PROKR2, PROM1, PROM2,
PROP1, PRORP, PRORSD1P, PROS1, PROSER1, PROSER2, PROSER2-AS1, PROSER3, PROX1, PROX1-AS1, PROX2, PROZ, PRP4K, PRPF18, PRPF19, PRPF19P1, PRPF3, PRPF31, PRPF38A, PRPF38AP2, PRPF38B, PRPF39, PRPF39-DT, PRPF4, PRPF40A,
PRPF40B, PRPF6, PRPF8, PRPH, PRPS1, PRPS1L1, PRPS2, PRPSAP1, PRPSAP2, PRR11, PRR12, PRR13, PRR14, PRR14L, PRR15, PRR15L, PRR16, PRR18, PRR19, PRR20G, PRR22, PRR23A, PRR23B, PRR23C, PRR23E,
PRR25, PRR27, PRR29, PRR29-AS1, PRR3, PRR30, PRR32, PRR35, PRR36, PRR4, PRR5, PRR5-ARHGAP8, PRR5L, PRR7, PRRC1, PRRC2A, PRRC2B, PRRC2C, PRRC2CP1, PRRG1, PRRG2, PRRG3, PRRG4, PRRT1, PRRT1B,
PRRT2, PRRT3, PRRT3-AS1, PRRT4, PRRX1, PRRX2, PRRX2-AS1, PRSS1, PRSS12, PRSS16, PRSS2, PRSS21, PRSS22, PRSS23, PRSS27, PRSS29P, PRSS3, PRSS30P, PRSS35, PRSS36, PRSS37, PRSS38, PRSS3P3, PRSS3P4, PRSS41,
PRSS42P, PRSS46P, PRSS48, PRSS51, PRSS53, PRSS54, PRSS55, PRSS56, PRSS57, PRSS8, PRTFDC1, PRTG, PRUNE1, PRUNE2, PRX, PRXL2A, PRXL2AP1, PRXL2B, PRXL2C, PSAP, PSAPL1, PSAT1, PSAT1P3, PSCA, PSD,
PSD2, PSD2-AS1, PSD3, PSD3-AS1, PSD4, PSEN1, PSEN2, PSENEN, PSG1, PSG2, PSG3, PSG4, PSG6, PSG7, PSG8-AS1, PSG9, PSIP1, PSKH1, PSKH2, PSMA1, PSMA2, PSMA2P3, PSMA3, PSMA3-AS1, PSMA4,
PSMA5, PSMA5P1, PSMA6, PSMA7, PSMA8, PSMB1, PSMB10, PSMB2, PSMB3, PSMB3P1, PSMB3P2, PSMB4, PSMB5, PSMB6, PSMB7, PSMB8, PSMB8-AS1, PSMB9, PSMC1, PSMC1P1, PSMC1P10, PSMC1P11, PSMC1P12, PSMC2, PSMC2P1,
PSMC2P2, PSMC3, PSMC3IP, PSMC4, PSMC5, PSMC6, PSMD1, PSMD10, PSMD10P3, PSMD11, PSMD12, PSMD12P1, PSMD13, PSMD14, PSMD14-DT, PSMD2, PSMD3, PSMD4, PSMD5, PSMD6, PSMD6-AS1, PSMD6-AS2, PSMD7, PSMD7-DT, PSMD8,
PSMD9, PSME1, PSME2, PSME2P3, PSME2P4, PSME3, PSME3IP1, PSME4, PSMF1, PSMG1, PSMG2, PSMG3, PSMG3-AS1, PSMG3P2, PSMG4, PSORS1C1, PSORS1C2, PSPC1, PSPC1P1, PSPH, PSPHP1, PSRC1, PSTK, PSTPIP1, PSTPIP2,
PTAFR, PTAR1, PTBP1, PTBP2, PTBP3, PTCD1, PTCD2, PTCD2P1, PTCD3, PTCH1, PTCH2, PTCHD1, PTCHD4, PTCSC2, PTCSC3, PTDSS1, PTDSS2, PTEN, PTENP1, PTENP1-AS, PTER, PTF1A, PTGDR, PTGDR2, PTGDS,
PTGER1, PTGER2, PTGER3, PTGER4, PTGES, PTGES2, PTGES2-DT, PTGES3, PTGES3L, PTGES3L-AARSD1, PTGES3P4, PTGFR, PTGFRN, PTGR1, PTGR2, PTGR3, PTGS1, PTGS2, PTH1R, PTH2, PTH2R, PTHLH, PTK2, PTK2B, PTK6,
PTK7, PTMA, PTMAP5, PTMS, PTN, PTOV1, PTOV1-AS1, PTP4A1, PTP4A1P3, PTP4A2, PTP4A3, PTPA, PTPDC1, PTPMT1, PTPN1, PTPN11, PTPN12, PTPN13, PTPN14, PTPN18, PTPN2, PTPN20, PTPN20CP, PTPN21, PTPN22,
PTPN23, PTPN23-DT, PTPN3, PTPN4, PTPN5, PTPN6, PTPN7, PTPN9, PTPRA, PTPRB, PTPRC, PTPRC-AS1, PTPRCAP, PTPRD, PTPRD-DT, PTPRE, PTPRF, PTPRG, PTPRG-AS1, PTPRH, PTPRJ, PTPRK, PTPRM, PTPRN, PTPRN2,
PTPRO, PTPRQ, PTPRR, PTPRS, PTPRT, PTPRT-AS1, PTPRT-DT, PTPRU, PTPRVP, PTPRZ1, PTRH1, PTRH2, PTRHD1, PTS, PTTG1, PTTG1IP, PTTG1IP2, PTTG3P, PTX3, PTX4, PUDP, PUDPP3, PUF60, PUM1, PUM2,
PUM3, PURA, PURB, PURG, PURPL, PUS1, PUS10, PUS3, PUS7, PUS7L, PUSL1, PVALB, PVALEF, PVR, PVT1, PWAR5, PWAR6, PWP1, PWWP2A, PWWP2B, PWWP3A, PWWP3B, PWWP4, PXDC1, PXDN,
PXDNL, PXK, PXMP2, PXMP4, PXN, PXN-AS1, PXT1, PXYLP1, PYCARD, PYCARD-AS1, PYCR1, PYCR2, PYCR3, PYDC1, PYGB, PYGL, PYGM, PYGO1, PYGO2, PYM1, PYROXD1, PYROXD2, PYURF, PYY, PYY2,
PZP, QARS1, QDPR, QKI, QNG1, QPCT, QPCTL, QPRT, QRFP, QRFPR, QRICH1, QRICH2, QRSL1, QRSL1P1, QRSL1P3, QSER1, QSOX1, QSOX2, QTGAL, QTMAN, QTMAN-AS1, QTRT1, QTRT2, R3HCC1, R3HCC1L,
R3HDM1, R3HDM2, R3HDM2-DT, R3HDM4, R3HDML, R3HDML-AS1, RAB10, RAB11A, RAB11AP2, RAB11B, RAB11B-AS1, RAB11FIP1, RAB11FIP2, RAB11FIP3, RAB11FIP4, RAB11FIP5, RAB12, RAB13, RAB14, RAB15, RAB17, RAB17-DT, RAB18, RAB19, RAB1A,
RAB1B, RAB20, RAB21, RAB22A, RAB23, RAB24, RAB25, RAB26, RAB27A, RAB27B, RAB28, RAB29, RAB2A, RAB2B, RAB30, RAB30-DT, RAB31, RAB32, RAB33A, RAB33B, RAB33B-AS1, RAB34, RAB35, RAB35-AS1, RAB36,
RAB37, RAB38, RAB39A, RAB39B, RAB3A, RAB3B, RAB3C, RAB3D, RAB3GAP1, RAB3GAP2, RAB3IL1, RAB3IP, RAB3IP-DT, RAB40A, RAB40AL, RAB40B, RAB40C, RAB41, RAB42, RAB43, RAB44, RAB4A, RAB4A-AS1, RAB4B, RAB5A,
RAB5B, RAB5C, RAB5IF, RAB6A, RAB6B, RAB6C, RAB6C-AS1, RAB6D, RAB7A, RAB7B, RAB8A, RAB8B, RAB9A, RAB9B, RAB9BP1, RABAC1, RABEP1, RABEP2, RABEPK, RABGAP1, RABGAP1L, RABGAP1L-AS1, RABGAP1L-DT, RABGEF1, RABGEF1P1,
RABGEF1P2, RABGGTA, RABGGTB, RABIF, RABL2A, RABL2B, RABL3, RABL6, RAC1, RAC1P7, RAC2, RAC3, RACGAP1, RACK1, RACK1P1, RAD1, RAD17, RAD18, RAD21, RAD21-AS1, RAD21L1, RAD23A, RAD23B, RAD23BP1, RAD23BP3,
RAD50, RAD51, RAD51-AS1, RAD51AP1, RAD51AP2, RAD51B, RAD51C, RAD51D, RAD52, RAD54B, RAD54L, RAD54L2, RAD9A, RAD9B, RADIL, RADX, RAE1, RAET1E, RAET1E-AS1, RAET1G, RAET1K, RAET1L, RAF1, RAF1P1, RAG1,
RAG2, RAI1, RAI1-AS1, RAI14, RAI2, RALA, RALB, RALBP1, RALBP1P1, RALGAPA1, RALGAPA1P1, RALGAPA2, RALGAPB, RALGDS, RALGPS1, RALGPS2, RALY, RALYL, RAMAC, RAMACL, RAMP1, RAMP2, RAMP2-AS1, RAN, RANBP1,
RANBP10, RANBP17, RANBP2, RANBP3, RANBP3-DT, RANBP3L, RANBP6, RANBP9, RANGAP1, RANGRF, RANP9, RAP1A, RAP1B, RAP1GAP, RAP1GAP2, RAP1GAP2-AS1, RAP1GDS1, RAP2A, RAP2B, RAP2C, RAP2C-AS1, RAP2CP1, RAPGEF1, RAPGEF2, RAPGEF3,
RAPGEF4, RAPGEF4-AS1, RAPGEF5, RAPGEF6, RAPGEFL1, RAPH1, RAPSN, RARA, RARA-AS1, RARB, RARG, RARRES1, RARRES2, RARRES2P10, RARRES2P3, RARRES2P5, RARRES2P6, RARRES2P9, RARS1, RARS2, RASA1, RASA2, RASA2-IT1, RASA3, RASA4,
RASA4B, RASAL1, RASAL2, RASAL2-AS1, RASAL3, RASD1, RASD2, RASEF, RASGEF1A, RASGEF1B, RASGEF1C, RASGRF1, RASGRF1-AS1, RASGRF2, RASGRP1, RASGRP2, RASGRP3, RASGRP4, RASIP1, RASL10A, RASL10B, RASL11A, RASL11B, RASL12, RASSF1,
RASSF1-AS1, RASSF10, RASSF2, RASSF3, RASSF3-AS1, RASSF4, RASSF5, RASSF6, RASSF7, RASSF8, RASSF8-AS1, RASSF9, RAVER1, RAVER2, RAX, RB1, RB1-DT, RB1CC1, RBAK, RBAK-RBAKDN, RBAKDN, RBBP4, RBBP4P2, RBBP4P4, RBBP5,
RBBP6, RBBP7, RBBP8, RBBP8-AS1, RBBP8NL, RBBP8P1, RBBP8P2, RBBP9, RBCK1, RBFA, RBFADN, RBFOX1, RBFOX2, RBFOX3, RBIS, RBISP4, RBISP5, RBKS, RBL1, RBL2, RBM10, RBM11, RBM11P1, RBM12, RBM12B,
RBM12B-AS1, RBM12B-DT, RBM14, RBM14-RBM4, RBM15, RBM15-AS1, RBM15B, RBM17, RBM18, RBM19, RBM20, RBM22, RBM22P4, RBM22P7, RBM23, RBM24, RBM25, RBM26, RBM26-AS1, RBM27, RBM27-POU4F3, RBM28, RBM3, RBM33, RBM33-DT,
RBM34, RBM38, RBM39, RBM39P1, RBM4, RBM41, RBM42, RBM43, RBM44, RBM45, RBM46, RBM46-AS1, RBM47, RBM48, RBM4B, RBM5, RBM6, RBM7, RBM8A, RBMS1, RBMS2, RBMS3, RBMS3-AS2, RBMS3-AS3, RBMX,
RBMX2, RBMX2P1, RBMXL1, RBMY1KP, RBMY2FP, RBMY2JP, RBMY2KP, RBMY2MP, RBMY2QP, RBP1, RBP2, RBP3, RBP4, RBP5, RBP7, RBPJ, RBPJL, RBPMS, RBPMS-AS1, RBPMS2, RBSN, RBX1, RC3H1, RC3H1-DT, RC3H2,
RCAN1, RCAN2, RCAN2-DT, RCAN3, RCBTB1, RCBTB2, RCC1, RCC1L, RCC2, RCC2-AS1, RCC2P4, RCC2P5, RCCD1, RCE1, RCHY1, RCL1, RCN1, RCN2, RCN3, RCOR1, RCOR2, RCOR3, RCSD1, RCVRN, RD3,
RD3L, RDH10, RDH10-AS1, RDH11, RDH12, RDH13, RDH14, RDH16, RDH5, RDH8, RDM1, RDM1P5, RDUR, RDX, RDXP1, REC114, REC8, RECK, RECQL, RECQL4, RECQL5, REDIC1, REELD1, REEP1, REEP2,
REEP3, REEP4, REEP5, REEP6, REG3A, REG3G, REG4, REL, REL-DT, RELA, RELB, RELCH, RELL1, RELL2, RELN, RELT, REM1, REM2, REN, RENBP, REP15, REPIN1, REPIN1-AS1, REPS1, REPS2,
RER1, RERE, RERG, RERG-AS1, RERGL, RESF1, RESP18, REST, RET, RETN, RETNLB, RETREG1, RETREG1-AS1, RETREG2, RETREG3, RETSAT, REV1, REV3L, REX1BD, REXO1, REXO2, REXO4, REXO5, RF02164, RFC1,
RFC2, RFC3, RFC3P1, RFC4, RFC5, RFESD, RFFL, RFK, RFKP2, RFKP3, RFKP6, RFNG, RFPL1, RFPL2, RFPL3, RFPL3S, RFPL4A, RFT1, RFTN1, RFTN1P1, RFTN2, RFWD3, RFX1, RFX2, RFX2-AS1,
RFX3, RFX4, RFX5, RFX5-AS1, RFX6, RFX7, RFX8, RFXANK, RFXAP, RGCC, RGL1, RGL2, RGL3, RGL4, RGMA, RGMB, RGMB-AS1, RGN, RGP1, RGPD1, RGPD2, RGPD3, RGPD4, RGPD4-DT, RGPD8,
RGR, RGS1, RGS10, RGS11, RGS12, RGS13, RGS14, RGS16, RGS17, RGS18, RGS19, RGS2, RGS20, RGS22, RGS3, RGS4, RGS5, RGS5-AS1, RGS6, RGS7, RGS7BP, RGS8, RGS9, RGS9BP, RGSL1,
RHAG, RHBDD1, RHBDD2, RHBDD3, RHBDF1, RHBDF1P1, RHBDF2, RHBDL1, RHBDL2, RHBDL3, RHBG, RHCE, RHCG, RHEB, RHEBL1, RHEBP3, RHEX, RHNO1, RHOA, RHOB, RHOBTB1, RHOBTB2, RHOBTB2-AS1, RHOBTB3, RHOC,
RHOD, RHOF, RHOG, RHOH, RHOJ, RHOQ, RHOQ-AS1, RHOT1, RHOT1P1, RHOT2, RHOU, RHOV, RHOXF1-AS1, RHOXF1P1, RHOXF1P2, RHPN1, RHPN1-AS1, RHPN2, RIBC1, RIBC2, RIC1, RIC3, RIC3-DT, RIC8A, RIC8B,
RICTOR, RIDA, RIDAP1, RIDAP2, RIF1, RIGI, RIIAD1, RILP, RILPL1, RILPL2, RIMBP2, RIMBP3, RIMKLA, RIMKLB, RIMOC1, RIMS1, RIMS2, RIMS3, RIMS4, RIN1, RIN2, RIN3, RING1, RINL, RINT1,
RIOK1, RIOK2, RIOK3, RIOX1, RIOX2, RIPK1, RIPK2, RIPK3, RIPK4, RIPOR1, RIPOR2, RIPOR3, RIPOR3-AS1, RIPPLY1, RIPPLY2, RIPPLY3, RIT1, RIT2, RITA1, RLBP1, RLF, RLIG1, RLIM, RLIMP1, RLIMP2,
RLIMP3, RLN1, RLN2, RLN3, RMC1, RMDN1, RMDN2, RMDN3, RMI1, RMI2, RMND1, RMND5A, RMND5B, RMP24, RMP24P1, RMP64, RMRP, RMRPP5, RMST, RN7SK, RN7SKP100, RN7SKP103, RN7SKP105, RN7SKP106, RN7SKP11,
RN7SKP111, RN7SKP114, RN7SKP115, RN7SKP116, RN7SKP117, RN7SKP118, RN7SKP12, RN7SKP122, RN7SKP125, RN7SKP126, RN7SKP129, RN7SKP132, RN7SKP134, RN7SKP14, RN7SKP140, RN7SKP141, RN7SKP144, RN7SKP145, RN7SKP147, RN7SKP148, RN7SKP151, RN7SKP152, RN7SKP153, RN7SKP155, RN7SKP157,
RN7SKP16, RN7SKP160, RN7SKP161, RN7SKP168, RN7SKP17, RN7SKP171, RN7SKP172, RN7SKP175, RN7SKP177, RN7SKP178, RN7SKP179, RN7SKP183, RN7SKP185, RN7SKP186, RN7SKP187, RN7SKP190, RN7SKP192, RN7SKP193, RN7SKP194, RN7SKP195, RN7SKP197, RN7SKP199, RN7SKP2, RN7SKP202, RN7SKP206,
RN7SKP207, RN7SKP210, RN7SKP212, RN7SKP213, RN7SKP216, RN7SKP22, RN7SKP220, RN7SKP223, RN7SKP226, RN7SKP232, RN7SKP233, RN7SKP234, RN7SKP241, RN7SKP242, RN7SKP244, RN7SKP247, RN7SKP248, RN7SKP250, RN7SKP252, RN7SKP256, RN7SKP258, RN7SKP259, RN7SKP260, RN7SKP261, RN7SKP263,
RN7SKP270, RN7SKP272, RN7SKP273, RN7SKP275, RN7SKP276, RN7SKP278, RN7SKP283, RN7SKP284, RN7SKP286, RN7SKP287, RN7SKP288, RN7SKP289, RN7SKP29, RN7SKP290, RN7SKP292, RN7SKP293, RN7SKP295, RN7SKP298, RN7SKP3, RN7SKP30, RN7SKP33, RN7SKP34, RN7SKP37, RN7SKP38, RN7SKP4,
RN7SKP40, RN7SKP42, RN7SKP43, RN7SKP46, RN7SKP49, RN7SKP50, RN7SKP51, RN7SKP52, RN7SKP55, RN7SKP56, RN7SKP58, RN7SKP59, RN7SKP60, RN7SKP61, RN7SKP62, RN7SKP68, RN7SKP7, RN7SKP72, RN7SKP76, RN7SKP8, RN7SKP80, RN7SKP81, RN7SKP83, RN7SKP85, RN7SKP9,
RN7SKP91, RN7SKP92, RN7SKP94, RN7SKP96, RN7SKP97, RN7SL1, RN7SL101P, RN7SL104P, RN7SL105P, RN7SL107P, RN7SL108P, RN7SL110P, RN7SL111P, RN7SL116P, RN7SL117P, RN7SL11P, RN7SL122P, RN7SL123P, RN7SL124P, RN7SL125P, RN7SL127P, RN7SL132P, RN7SL135P, RN7SL140P, RN7SL144P,
RN7SL147P, RN7SL148P, RN7SL152P, RN7SL153P, RN7SL154P, RN7SL15P, RN7SL160P, RN7SL162P, RN7SL163P, RN7SL166P, RN7SL167P, RN7SL169P, RN7SL16P, RN7SL170P, RN7SL174P, RN7SL176P, RN7SL177P, RN7SL180P, RN7SL181P, RN7SL182P, RN7SL183P, RN7SL184P, RN7SL189P, RN7SL18P, RN7SL197P,
RN7SL198P, RN7SL2, RN7SL200P, RN7SL202P, RN7SL203P, RN7SL209P, RN7SL20P, RN7SL210P, RN7SL211P, RN7SL215P, RN7SL217P, RN7SL219P, RN7SL225P, RN7SL228P, RN7SL22P, RN7SL230P, RN7SL234P, RN7SL236P, RN7SL237P, RN7SL23P, RN7SL240P, RN7SL241P, RN7SL242P, RN7SL244P, RN7SL248P,
RN7SL252P, RN7SL253P, RN7SL258P, RN7SL25P, RN7SL260P, RN7SL261P, RN7SL266P, RN7SL267P, RN7SL26P, RN7SL274P, RN7SL275P, RN7SL278P, RN7SL283P, RN7SL284P, RN7SL288P, RN7SL291P, RN7SL292P, RN7SL296P, RN7SL297P, RN7SL299P, RN7SL3, RN7SL300P, RN7SL305P, RN7SL307P, RN7SL308P,
RN7SL309P, RN7SL30P, RN7SL311P, RN7SL314P, RN7SL322P, RN7SL323P, RN7SL328P, RN7SL329P, RN7SL32P, RN7SL333P, RN7SL334P, RN7SL336P, RN7SL33P, RN7SL340P, RN7SL341P, RN7SL342P, RN7SL346P, RN7SL350P, RN7SL351P, RN7SL352P, RN7SL353P, RN7SL356P, RN7SL35P, RN7SL361P, RN7SL363P,
RN7SL369P, RN7SL36P, RN7SL370P, RN7SL371P, RN7SL375P, RN7SL377P, RN7SL37P, RN7SL380P, RN7SL381P, RN7SL382P, RN7SL385P, RN7SL387P, RN7SL388P, RN7SL390P, RN7SL392P, RN7SL394P, RN7SL398P, RN7SL39P, RN7SL402P, RN7SL404P, RN7SL405P, RN7SL40P, RN7SL411P, RN7SL417P, RN7SL418P,
RN7SL41P, RN7SL420P, RN7SL423P, RN7SL424P, RN7SL426P, RN7SL429P, RN7SL42P, RN7SL430P, RN7SL431P, RN7SL432P, RN7SL434P, RN7SL440P, RN7SL442P, RN7SL443P, RN7SL444P, RN7SL445P, RN7SL446P, RN7SL447P, RN7SL448P, RN7SL44P, RN7SL452P, RN7SL453P, RN7SL454P, RN7SL455P, RN7SL456P,
RN7SL459P, RN7SL45P, RN7SL460P, RN7SL461P, RN7SL465P, RN7SL466P, RN7SL468P, RN7SL470P, RN7SL471P, RN7SL472P, RN7SL473P, RN7SL474P, RN7SL475P, RN7SL477P, RN7SL478P, RN7SL479P, RN7SL47P, RN7SL480P, RN7SL481P, RN7SL483P, RN7SL484P, RN7SL488P, RN7SL48P, RN7SL491P, RN7SL492P,
RN7SL493P, RN7SL494P, RN7SL496P, RN7SL498P, RN7SL499P, RN7SL49P, RN7SL503P, RN7SL509P, RN7SL510P, RN7SL513P, RN7SL517P, RN7SL518P, RN7SL519P, RN7SL51P, RN7SL521P, RN7SL525P, RN7SL530P, RN7SL531P, RN7SL535P, RN7SL538P, RN7SL542P, RN7SL547P, RN7SL549P, RN7SL551P, RN7SL552P,
RN7SL554P, RN7SL555P, RN7SL556P, RN7SL557P, RN7SL55P, RN7SL560P, RN7SL564P, RN7SL566P, RN7SL568P, RN7SL569P, RN7SL570P, RN7SL574P, RN7SL575P, RN7SL577P, RN7SL57P, RN7SL580P, RN7SL583P, RN7SL585P, RN7SL586P, RN7SL587P, RN7SL58P, RN7SL591P, RN7SL592P, RN7SL594P, RN7SL598P,
RN7SL600P, RN7SL602P, RN7SL604P, RN7SL606P, RN7SL607P, RN7SL614P, RN7SL615P, RN7SL618P, RN7SL619P, RN7SL621P, RN7SL623P, RN7SL624P, RN7SL625P, RN7SL630P, RN7SL632P, RN7SL634P, RN7SL635P, RN7SL636P, RN7SL643P, RN7SL644P, RN7SL648P, RN7SL649P, RN7SL650P, RN7SL653P, RN7SL654P,
RN7SL655P, RN7SL657P, RN7SL658P, RN7SL664P, RN7SL665P, RN7SL668P, RN7SL66P, RN7SL670P, RN7SL672P, RN7SL675P, RN7SL677P, RN7SL678P, RN7SL679P, RN7SL680P, RN7SL681P, RN7SL684P, RN7SL685P, RN7SL688P, RN7SL68P, RN7SL691P, RN7SL698P, RN7SL702P, RN7SL703P, RN7SL706P, RN7SL709P,
RN7SL711P, RN7SL712P, RN7SL713P, RN7SL716P, RN7SL717P, RN7SL720P, RN7SL724P, RN7SL727P, RN7SL728P, RN7SL732P, RN7SL733P, RN7SL734P, RN7SL735P, RN7SL736P, RN7SL737P, RN7SL738P, RN7SL73P, RN7SL741P, RN7SL743P, RN7SL744P, RN7SL745P, RN7SL748P, RN7SL751P, RN7SL752P, RN7SL756P,
RN7SL757P, RN7SL760P, RN7SL762P, RN7SL764P, RN7SL76P, RN7SL771P, RN7SL774P, RN7SL776P, RN7SL778P, RN7SL77P, RN7SL782P, RN7SL784P, RN7SL786P, RN7SL788P, RN7SL789P, RN7SL78P, RN7SL793P, RN7SL794P, RN7SL795P, RN7SL797P, RN7SL798P, RN7SL79P, RN7SL803P, RN7SL806P, RN7SL808P

Factor: FOXA1 (forkhead box A1)
